Organism: Macaca mulatta
Source: Gene Ontology annotations
Aspect: molecular function
Evidence codes: IEA electronic annotation

Genes annotated directly (1):
- ZBTB43 (zinc finger and BTB domain containing 43): enables, IEA

Further genes annotated to more specific terms (1):
MTOR

GO term: RNA polymerase III general transcription initiation factor binding
Binding to an RNA polymerase III transcription factor, a protein required to initiate or regulate transcription by RNA polymerase III.
Identifier: GO:0001025
Parent terms: is a general transcription initiation factor binding
Child terms with annotated genes: TFIIIC-class transcription factor complex binding (1)
